Gene list: 3,4-Dihydroxymandelaldehyde
Species: Homo sapiens
Database: Harmonizome dataset MW Enzyme Metabolite Associations
Description: An aldehyde consisting of phenylacetaldehyde having three hydroxy substituents located at the alpha-, 3- and 4-positions (Chemical Entities of Biological Interest Ontology, CHEBI_27852)
Link: https://www.kegg.jp/entry/C05577
Set type: metabolite
Association: protein-metabolite associations from low-throughput or high-throughput metabolomics studies
Measurement: association by data aggregation

Genes (9):
ADH1A, ADH1B, ADH1C, ADH4, ADH6, ADH7, ALDH3A1, MAOA, MAOB
